# TRIM23 human tf ARCHS4 coexpression

Organism: Homo sapiens
Source: Enrichr library ARCHS4 TFs Coexp
Set type: genes whose expression correlates most with the named gene across public RNA-seq samples
Resource: http://amp.pharm.mssm.edu/archs4

Genes (299):
ATP2B3, ADCY1, DNM1, GABRG2, RAPGEF2, CAMSAP2, DPYSL2, ATP9A, PCLO, PSD3, KCNH1, ZYG11B, CPEB4, NCAM2, KIF21A, SLC1A2, SPOCK1, ZNF365, DGKB, SCN2A, APBA1, STXBP1, CLCN4, PRKAR1A, NBEA,
FEZ1, RAB6A, SYNPR, RAB3C, REEP1, CNKSR2, SCN2B, PPP2R2C, NECAB1, GPRC5B, SLC6A17, PTPRD, TRIM2, GRM5, SNCA, FAIM2, AASDHPPT, PLP1, SV2B, SYP, LIN7C, DIRAS2, MIGA1, DYNC1I1, SYBU,
KCND2, ATP2B2, KCNS2, RTN3, RPH3A, NSG2, SLC17A7, YWHAH, CAMK2N1, CPEB3, PNMA8A, MAP2, TCEAL6, TTLL7, CDK5R1, SNAP25, ATP6V0A1, ST8SIA3, RCAN2, KCNC2, GPM6B, KCNA1, SULT4A1, NAPB, SYNE1,
NDFIP1, GDAP1, AKT3, SGIP1, DNAJC6, IGIP, NAP1L3, PHYHIP, TSPAN7, SLC4A10, PRKACB, RAP2A, STX1B, FRRS1L, NCDN, RAB33B, SLC16A14, KRT222, GABARAPL2, ATP8A1, SERPINI1, ATAD1, QKI, ARNT2, RBFOX1,
AKAP11, ASTN1, IDS, PCDHGC5, KIAA0513, ARPP19, DPP10, SLC8A2, ATP1B1, TUB, KIF1A, ANKS1B, RIMS3, FGF14, MICU3, WDR47, SCOC, FGF12, PLCB1, ADAM22, SYT1, DLGAP1, VSNL1, RAPGEF5, PHYHIPL,
KCNA2, CEND1, RAB6B, RNF11, CAMK2A, KLHL24, GNAO1, LANCL1, SRPK2, CACNA2D3, KIAA1549L, EPS15, TMEM144, KCNJ9, MAPT, CA10, ATP1A3, SCN1A, SEPTIN3, CLVS2, TMEM106B, CACNB4, PDE4D, CNTN1, SCD5,
GTF2A1, HPCAL4, CLASP2, GABRA4, BRWD1, SPARCL1, GABRB3, CHL1, NDRG4, KIF5A, CLIP3, FRMPD4, PFN2, RB1CC1, MAPK8IP2, SYN2, LMBRD2, NMNAT2, SLC12A5, NPTN, CDH22, DNM3, CFL2, OMG, APC,
KCTD16, PURA, CLDND1, ATP8A2, WDFY3, PPP3R1, TMOD2, MYT1L, NAP1L2, ANK2, SCN3B, CACNA2D1, LONRF2, RGS7BP, BMERB1, PNMA2, PEX5L, SYN1, ZFP28, HTR5A, CHN1, GRIN2A, ZNF483, CADM2, SLAIN1,
CTNND2, KIDINS220, RTN1, CORO2B, VXN, KIF3C, NCAM1, OLFM1, ERMN, DLG2, TRIM9, SLC24A2, NRCAM, SERINC1, DCLK1, DOCK3, ATP6V1A, GRIN1, KCNAB1, STXBP5L, TUBB4A, C11orf87, GUCY1A2, CADM3, FAR1,
CTNNA2, ELMOD1, ATRNL1, CDK14, CREG2, SCN8A, NRXN3, PPM1L, SYT16, SYT11, OPCML, FUT9, INPP5F, AK5, AKAP6, KIF1B, SECISBP2L, SLC6A7, TCEAL2, CPEB2, NGRN, PPM1A, PJA2, PRNP, GABRA1,
ENO2, MTURN, CDR1, FEM1B, PLPPR4, ARHGAP5, SNAP91, PPP2R2B, MOB4, KCNQ5, PPFIA2, CTXN3, HSPA12A, GPR158, FCF1P5, SMIM43, MAP1A, GRIA3, FAM13C, CCSAP, GABRG1, PPP1R9A, ARHGAP21, CALM1, MYCBP2,
PHF24, GABBR1, RTN4, PPP3CB, FMNL2, GET1, GRIA2, G3BP2, RAPGEF4, PAFAH1B1, SYNJ1, EDIL3, BTBD8, MYO5A, UNC13A, ADGRB3, SCAMP1, DTNA, BSN, BTBD10, RAB3A, SH3GL2, NALCN, RUFY2
